# PHF21A (PHD finger protein 21A)

Organism: Homo sapiens
Source: ChEA3 tissue library, circulatory
Content: genes co-expressed with the factor in samples of this tissue

Co-expressed genes (300):
SETD5, PHF12, ZFP36L1, VAMP4, WAC, RBM33, IRAK3, SOS1, GSTM2, TTLL3, ZKSCAN8, RP11-419C5.2, TET2, WDR26, DYNC2I1, MECP2, PIAS1, NFAT5, ARL17A, RBMS1P1, TRIM56, GSDMB, SYNGAP1, CREBZF, FOXN3,
STAG3, POGZ, USP49, OGT, NPEPPS, SRSF11, R3HDM2, AFF1, SCAF11, CCDC69, RCOR3, GATAD1, PNISR, ZNF75D, ATXN7, NHLRC3, LUC7L3, TMEM63A, AHSA2P, PRDM2, SIK2, KDM7A, NSUN5P1, CSAD, ZC3H11A,
GOLGA8N, DGKA, REV3L, SATB1, GOLGA8A, RP11-437B10.1, MBD5, RP11-677N16.1, BCL6, DHFR2, FAM157A, LRRC37BP1, WASL, KAT6B, CCDC146, AC092881.1, PARP6, SEC31B, DOCK11, ATP8B4, SLC25A36, RP11-206L10.2, SLED1, EMSY, ZBTB25,
ZNRF2, ATXN2, AP000769.1, AP000347.2, POU2F1, RP11-157K17.5, CDK19, TAF9B, ARHGEF6, GTF2IP20, ZBTB44, ARID1B, LYST, KRABD5, SPIDR, GRK3, UBXN7, GABBR1, PHC3, PBX1, MTCYBP23, PDK1, DCAF5, TLCD2, ZEB2,
FMN1, RP11-393I2.2, USF3, RBL2, TENT2, PPM1B, TRAF5, AAK1, TUT4, GPRIN3, NPIPA1, LRRC37A3, MNT, ZDHHC17, NPIPB5, BICRAL, TFDP2, RBBP8P1, DMXL2, BKGD, PTEN, IKZF2, ADAM28, GLT1D1, TRIM33,
KCNJ13, IGFL2, PBLD, SYT15, FCHO2, ZFP36L2, NAMPT, MARCHF1, RP11-484L7.2, FAXDC2, MBTD1, ZNF233, SREK1, GMCL1, WNK1, TMEM198B, MAP3K2, SPEF2, KCNT2, RFX7, GLUL, STX16, TLR2, B4GALNT2, TAB3,
ROCK1, YES1P1, TSHZ2, BMS1P17, GPR18, ATRX, FMNL1, BBS5, GSE1, UBXN2B, CBLB, NIPBL, DMTF1, TLR8, HELZ, RNF175, AEBP2, ZNF292, ATG16L2, FAM193B, LHFPL5, GAPDHP72, PHF3, FRA10AC1, GABARAPL1,
CD38, RP5-1049G16.4, FOXO3, TXNIP, RP11-380G5.3, FAM117B, KMT2C, KLRD1, MED13L, TRGJP2, SLC2A3, GPATCH8, KLF9, RNPC3, NKTR, RP11-497H16.7, TRABD2A, SLC11A1, KCNE1, RP11-225N10.3, CRTC3, SCAND2P, HNRNPA3P15, ASCC1, CTD-2010I16.1,
PPP1R3E, FBXL20, PFN1P2, TMEM170B, ACAD11, RBMS1, NEXMIF, WDR19, SLC2A5, PUS10, RP1-168P16.3, NSD3, GK5, SPDYE5, KRR1P1, MKLN1, VMP1, SSBP2, MAK, AC002400.1, APOL6, RABL2A, RP1-229K20.5, PTGER3, ARSG,
CLEC4D, RP5-1042K10.12, GPR155, USP32P2, ALPK1, N4BP2L2, EP400P1, ZNF655, TEC, HOOK3, CD302, L3MBTL1, RP11-605P22.1, AGFG1, UBN2, RREB1, TLDC2, KMT2A, RP11-848G14.5, CCDC180, NLRP6, PCMTD1, MS4A14, TTBK2, NPAP1,
ZNF789, RPL32P3, SLC2A11, RP3-449O17.1, KCTD9P1, TERF1, TCEANC2, RP11-564A8.8, NR2C1, NTRK3, GPCPD1, MYSM1, KBTBD11, ATP2A3, ZNF506, TET1, CNBD1, ZNF445, RP11-226E21.4, SLC30A2, BMS1P1, PXK, N4BP2L1, CCNG1P1, MAML2,
LPP, CBFA2T2, COX6CP17, GOLGA8B, SPI1, SZT2, FLT3, PHF10, PARP11, ZMYM2, ABRAXAS1, KYNU, WDFY2, RAP1A, NPIPB9, FCF1P5, PHIP, TRAJ41, ZNF37BP, C9orf72, ADAM32, CSF1R, HELB, LRRC25, ARNT
